# diaphyseal medullary stenosis with malignant fibrous histiocytoma

Organism: Homo sapiens
Source: Rat Genome Database disease ontology annotations
Evidence codes: EXP inferred from experiment; IAGP association of genotype and phenotype

An osteochondrodysplasia that is characterized by pathologic fractures due to abnormal cortical growth and diaphyseal medullary stenosis and that has material basis in heterozygous mutation in the MTAP gene on chromosome 9p21.

Genes annotated directly (1):
- MTAP (methylthioadenosine phosphorylase): EXP from CTD; IAGP from ClinVar; IAGP from OMIM; 1 more

Identifier: DOID:0080664
Synonyms: BDMF; bone dysplasia-medullary fibrosarcoma syndrome; bone dysplasia with malignant fibrous histiocytoma; bone dysplasia with medullary fibrosarcoma; diaphyseal medullary stenosis-bone malignancy syndrome; diaphyseal medullary stenosis-malignant fibrous histiocytoma syndrome
Parent terms: is a autosomal dominant disease; is a limb-girdle muscular dystrophy; is a osteochondrodysplasia; is a fibrous histiocytoma; is a Hereditary Neoplastic Syndromes
